# LAS17

Organism: Saccharomyces cerevisiae
Source: YeastEnrichr library PPI Hubs BioGRID 2018
Set type: interaction partners of the named gene

Genes (143):
ARC35, RVS167, SPA2, PIN3, HXT6, RGD1, PBP1, PCT1, RVS161, ARC19, SEC16, PEX13, EIS1, VMA6, SAP1, MYO5, HSE1, YPP1, SSC1, MDJ1, OSH2, LAS17, YHM2, COF1, SLM1,
NCK2, VPS13, MLC1, MSC3, MYO3, NUP2, GCS1, LSB5, YGR130C, CAP2, ABP1, PIL1, APP1, CUE5, TOR2, AAC3, AVO2, SAC6, NSP1, ARP3, VMA2, YNR065C, YGR266W, KOG1, SHO1,
MAE1, PEP1, END3, OPY1, ENT1, SYP1, AIP5, STT4, HSP42, CRN1, TWF1, PSTPIP1, CAP1, RBD2, VRP1, MEC1, TCO89, SSE1, TRX2, ARP2, CMD1, LIN1, MYO4, LSB6, TSC11,
MSS4, ISW1, VPS5, HSP82, PPZ1, BBC1, AVO1, EFR3, SLM2, SLA1, SHE3, BEM1, NDT80, PHO84, IRE1, PRK1, HXT7, RSP5, DHH1, KES1, BSP1, KSP1, SQT1, HSL1, TOR1,
FAA1, LSP1, NSG1, CLC1, ACB1, RAD53, CAJ1, YLR278C, YSC84, HEK2, YPL150W, SEG1, LSB3, YTA6, ARC18, BZZ1, CHC1, SCP1, ARC15, GAL2, IVY1, HOF1, ACT1, HSC82, SEG2,
SEC4, SSA3, AIM3, BIT61, ARC40, LSB1, ABI2, RPN1, RPN12, YCK2, TAX4, CCR4, PAN1, ABP140, KRE6, UBP7, ADE17, SLA2
